Organism: Schizosaccharomyces pombe
Source: PomBase single-locus phenotype annotations

Genes whose perturbation gives this phenotype (1):
- cut3 (condensin complex SMC subunit Smc4): cut3-477 (amino_acid_mutation, Not assayed or wild type, Co-immunoprecipitation experiment) PMID:21633354

Further genes annotated to more specific terms (10):
epe1, sfh1, clr3, dsh1, swi6, rik1, dcr1, clr4, atf1, pcr1

Phenotype: decreased protein localization to chromosome during vegetative growth
A cell phenotype observed in the vegetative growth phase of the life cycle in which the localization of a protein to a specific location on a chromosome is decreased.
Identifier: FYPO:0002839
Synonyms: decreased protein localisation to chromosome during vegetative growth; reduced protein localization to chromosome during vegetative growth
Parent terms: is a abnormal protein localization to chromosome during vegetative growth
Child terms with annotated genes: decreased protein localization to centromere outer repeat (8); decreased protein localization to chromosome at CRE promoter (2)
